Compounds and their targets, Probes & Drugs
Organism: Homo sapiens

FENETHAZINE: KDM1A (biochemical pActivity 5.48)
Wogonoside: KDM1A (biochemical pActivity 5.53)
DEHYDROCORYDALINE: KDM1A (biochemical pActivity 5.61)
PD240470: KDM1A (biochemical pActivity 5.75; cellular pActivity 5.75)
CGC-11144: KDM1A (biochemical pActivity 5.8)
PD085755: KDM1A (biochemical pActivity 5.92); RCOR1 (biochemical pActivity 5.92); SMOX (biochemical pActivity 7.4)
PD139361: KDM1A (biochemical pActivity 5.94); RCOR1 (biochemical pActivity 5.94)
PERAZINE: KDM1A (biochemical pActivity 6.04); DRD2 (modulator)
S 2101: KDM1A (biochemical pActivity 6.1)
PD128877: KDM1A (biochemical pActivity 6.19; cellular pActivity 6.19)
PD127956: KDM1A (biochemical pActivity 6.25)
PD139364: KDM1A (biochemical pActivity 6.26); RCOR1 (biochemical pActivity 6.26)
PD053766: KDM1A (biochemical pActivity 6.3)
COLUMBAMINE: KDM1A (biochemical pActivity 6.33); CYP3A4 (biochemical pActivity 4.51)
Polymyxin B1: KDM1A (biochemical pActivity 6.33); RCOR1 (biochemical pActivity 6.33)
GSK2879552: KDM1A (biochemical pActivity 6.45)
PD139355: KDM1A (biochemical pActivity 6.45); RCOR1 (biochemical pActivity 6.45)
LSD1-IN-30: KDM1A (biochemical pActivity 6.54)
PD139385: KDM1A (biochemical pActivity 6.55); RCOR1 (biochemical pActivity 6.55)
J54: KDM1A (biochemical pActivity 6.61)
PD139373: KDM1A (biochemical pActivity 6.64); RCOR1 (biochemical pActivity 6.64)
PD139376: KDM1A (biochemical pActivity 6.73); RCOR1 (biochemical pActivity 6.73)
PD139206: KDM1A (biochemical pActivity 6.91); RCOR1 (biochemical pActivity 6.91)
PD139203: KDM1A (biochemical pActivity 6.93); RCOR1 (biochemical pActivity 6.93)
Salvianolic acid B: KDM1A (biochemical pActivity 6.96)
PD139400: KDM1A (biochemical pActivity 7.0); RCOR1 (biochemical pActivity 7.0)
PD139403: KDM1A (biochemical pActivity 7.03); RCOR1 (biochemical pActivity 7.03)
PD139197: KDM1A (biochemical pActivity 7.1); RCOR1 (biochemical pActivity 7.1)
Gsk-lsd1 dihydrochloride(gsk-lsd1 2hcl): KDM1A (biochemical pActivity 7.25); CISD1 (biochemical pActivity 6.14)
PD139191: KDM1A (biochemical pActivity 7.42); RCOR1 (biochemical pActivity 7.42)
PD139358: KDM1A (biochemical pActivity 7.46); RCOR1 (biochemical pActivity 7.46)
CETRAXATE: KDM1A (biochemical pActivity 7.52)
PD233756: KDM1A (biochemical pActivity 7.52)
GSK690: KDM1A (biochemical pActivity 7.52; cellular pActivity 6.53); RCOR1 (biochemical pActivity 7.65); KCNH2 (cellular pActivity 5.5)
T448: KDM1A (biochemical pActivity 7.66); RCOR1 (biochemical pActivity 7.66)
INCB-059872: KDM1A (biochemical pActivity 7.75)
PD127960: KDM1A (biochemical pActivity 7.82); MAOB (biochemical pActivity 5.19)
SP2509: KDM1A (biochemical pActivity 7.89)
PD129437: KDM1A (biochemical pActivity 8.3)
T-3775440 hydrochloride: KDM1A (biochemical pActivity 8.68); RCOR1 (biochemical pActivity 8.68)
